Organism: Homo sapiens
Source: GenCC gene-disease validity submissions

Genes (1):
- CYP4F22 (cytochrome P450 family 4 subfamily F member 22): strong (autosomal recessive, Genomics England PanelApp); strong (autosomal recessive, Labcorp Genetics (formerly Invitae)) PMID:16436457 PMID:24397709

Disease: autosomal recessive congenital ichthyosis 5
Identifier: MONDO:0011485
